GO term: oxaloacetate decarboxylase activity
Species: Escherichia coli K-12
Database: Gene Ontology annotations
Description: Catalysis of the reaction: H+ + oxaloacetate = CO2 + pyruvate.
Identifier: GO:0008948
Synonyms: oxalacetic acid decarboxylase activity; oxaloacetate carboxy-lyase (pyruvate-forming)
Parent terms: is a carboxy-lyase activity
Aspect: molecular function
Evidence codes: EXP inferred from experiment; IDA direct assay; IEA electronic annotation

Genes annotated directly (3):
- eda (KHG/KDPG aldolase): enables, EXP PMID:1339418; IDA PMID:4560498; IEA
- maeB (malate dehydrogenase (oxaloacetate-decarboxylating) (NADP(+))): enables, IEA
- maeA (malate dehydrogenase (oxaloacetate-decarboxylating)): enables, IEA
